# ZNF479 (zinc finger protein 479)

Organism: Homo sapiens
Source: ChEA3 tissue library, cervix
Content: genes co-expressed with the factor in samples of this tissue

Co-expressed genes (300):
OR7E103P, SLC18A3, LCE1D, AC104306.4, RP11-268I9.4, YWHABP1, VCY, VCY1B, WFDC6, CTD-2651C21.3, SPDYE14, HMGN3P1, RP11-314A15.2, AC006160.8, CTD-2057J6.1, MTND2P22, RP11-268P4.2, RP11-397G17.1, OR6C5P, AC062022.1, RP11-46P12.1, MICC, BNIP3P3, RP11-56P9.11, RP11-45H22.2,
AC006499.6, OR4D5, ASNSP4, TRDV3, CCNJP1, AQP12B, RP11-350D23.4, KRT43P, FUNDC2P2, MBL2, OR52N2, SNRPGP6, TAAR9, RP11-803A13.1, DYNLL1P6, RNFT1P2, RP11-123J14.4, MEP1AP4, CTD-2593A12.2, RP11-626A5.2, OR2AK2, RP5-1158E12.2, RP3-323K23.3, CST9, RP11-490P13.2,
RP11-69I13.1, AC073135.3, OR2M7, CST9L, BNIP3P29, RBPJP6, CTC-559E9.13, PRPS1P1, HMGB3P12, TDRD15, GARS1P1, OSTCP2, VN1R10P, RP11-686D22.2, OR4D7P, CTSL3P, TOMM22P6, AC136352.2, UCN3, RP11-56H16.1, RP11-302F12.4, KRTAP19-1, PRAMEF22, ARMC8P1, RP11-15H20.2,
RPL37P25, OR4M1, OR2A5, UBE2U, CTAGE13P, RP3-492P14.2, NFU1P1, RP11-552E4.5, RP11-476M19.1, MGAT4D, RP11-30K9.7, FTLP19, AC009500.2, RP11-536C10.10, RP11-753B7.2, RP11-681H10.1, SAPCD2P1, RP11-493E3.2, CYCSP49, OR11I1P, RP11-326L9.2, CTD-2593A12.4, AC016724.6, HMGB1P38, RP11-388M20.7,
RPA2P3, ATP5PBP4, TRIM43CP, KATNBL1P2, AC007967.2, KRTAP10-7, RP13-210D15.1, RP11-510I21.1, CTD-2351A8.1, MTND4P2, RPS29P13, RP11-146F11.3, EXTL2P1, RP11-666O2.1, AC114755.5, RP11-746P2.5, MESTP2, DASS-312M4.10, MED15P5, FAM47A, FAABTP, RP11-719L21.1, NUTF2P4, OR51C4P, OR10J1,
SNX3P1X, ATP5MFP3, CTD-2269E23.4, FMO11P, RP11-703P11.1, FUCA1P1, AC005008.3, OR7A11P, OR7A18P, OR8K5, RP1-139G21.4, RP11-208C17.4, RP11-266I3.7, RP11-428G5.6, RP11-74M13.3, RP11-983G14.2, RPL30P1, COX6B1P7, RP11-408E5.4, H2AC2P, PGBD4P8, RPL21P38, SIGLEC31P, AC098826.4, DEFB123,
UNC93B7, FMO10P, OR5B1P, FTH1P6, RAX, AARS1P1, ABC12-47043100G14.2, ABC9-43961700F1.1, ABCB10P1, ABHD17AP8, AC002127.2, AC004386.3, AC004866.1, AC005042.1, AC005176.3, AC005357.1, AC005626.3, AC006070.12, AC006133.3, AC006133.7, AC006328.1, AC006335.10, AC006335.6, AC006366.3, AC006390.4,
AC006445.1, AC006499.9, AC006987.5, AC006989.2, AC007115.3, AC007274.2, AC007274.5, AC007322.1, AC007322.3, AC007322.5, AC007322.7, AC007742.3, AC007967.3, AC007967.4, AC008173.1, AC008622.1, AC008641.1, AC008746.10, AC008984.5, AC009121.1, AC009161.1, AC009237.13, LINC03052, AC009237.4, AC009237.5,
AC009237.6, AC009491.1, AC009491.2, AC009494.3, AC009892.2, AC009892.5, AC009892.9, AC009947.2, AC009965.1, AC010086.5, AC010141.1, AC010141.4, AC010141.6, AC010141.8, AC010153.3, AC010518.2, AC010518.3, AC010655.1, AC010731.6, AC011233.2, AC011380.1, AC011998.2, AC012005.2, AC012075.1, AC012363.1,
AC013269.5, AC013442.1, AC016694.2, AC016734.1, AC016907.2, AC016991.1, AC017019.1, AC018880.2, AC018892.8, AC018902.1, AC019185.3, AC022210.1, AC023128.2, AC023274.4, AC023274.6, AC024361.1, AC026449.1, AC037482.2, AC053503.2, AC055866.1, AC062016.1, AC063956.1, AC063956.2, AC068135.1, AC068287.1,
AC069499.1, AC073130.2, AC078899.4, AC079767.3, AC083939.1, AC084121.14, AC087499.8, AC087651.1, AC087651.2, AC091069.1, AC091304.1, AC092421.1, AC092601.1, AC092628.3, AC097463.2, AC098784.1, AC103563.2, AC103563.6, AC104389.1, AC104389.2, AC104581.1, AC105009.1, AC106883.1, AC114755.2, AC126407.1,
AC127391.3, AC133104.2, AC136896.2, AC151960.1, ACTR3BP1, ACTR3BP6, AE000659.41, AE000660.21, AF196972.10, AF228730.13, AF254982.2, AGGF1P5, AGGF1P6, AGKP1, AL049872.1, AL135842.1, AL138751.1, AL158839.1, AL162426.1, AL356135.1, AL645922.1, ALDH7A1P3, ALDH7A1P4, AMELY, AP000244.11
